# Phf3

Organism: Mus musculus
Source: miEAA, miRTarBase mature

microRNAs (8):
mmu-miR-142a-5p mmu-miR-19b-3p mmu-miR-208a-3p mmu-miR-208b-3p mmu-miR-301b-3p mmu-miR-340-5p mmu-miR-743a-3p mmu-miR-743b-3p
